Therapeutic Target Database, literature-reported target

Drugs by highest clinical status
Investigative: trimethylamine (agonist); dimethylethylamine (agonist)

Function: Olfactory receptor specific for trimethylamine, a trace amine. Also activated at lower level by dimethylethylamine. Trimethylamine is a bacterial metabolite found in some animal odors, and to humans it is a repulsive odor associated with bad breath and spoiled food. This receptor is probably mediated by the G(s)-class of G-proteins which activate adenylate cyclase.
Synonyms: hTaar5; Trace amine-associated receptor 5; TaR-5; Putative neurotransmitter receptor; PNR
Gene: TAAR5
Target: Trace amine receptor 5 (TAAR5)
